Organism: Schizosaccharomyces pombe
Source: Gene Ontology annotations
Aspect: molecular function
Evidence codes: IEA electronic annotation

Genes annotated directly (1):
- arg82 (inositol polyphosphate kinase): enables, IEA

GO term: inositol-1,4,5-trisphosphate 6-kinase activity
Catalysis of the reaction: 1D-myo-inositol 1,4,5-trisphosphate + ATP = 1D-myo-inositol 1,4,5,6-tetrakisphosphate + ADP + H+.
Identifier: GO:0000823
Parent terms: is a inositol trisphosphate kinase activity
